Disease: multiple system atrophy
Species: Xenopus tropicalis
Database: Alliance of Genome Resources disease annotations
Description: A syndrome complex composed of three conditions which represent clinical variants of the same disease process: STRIATONIGRAL DEGENERATION; SHY-DRAGER SYNDROME; and the sporadic form of OLIVOPONTOCEREBELLAR ATROPHIES. Clinical features include autonomic, cerebellar, and basal ganglia dysfunction. Pathologic examination reveals atrophy of the basal ganglia, cerebellum, pons, and medulla, with prominent loss of autonomic neurons in the brain stem and spinal cord. (From Adams et al., Principles of Neurology, 6th ed, p1076; Baillieres Clin Neurol 1997 Apr;6(1):187-204; Med Clin North Am 1999 Mar;83(2):381-92)
Identifier: DOID:4752
Synonyms: multiple system atrophies; multiple system atrophy syndrome; multisystem atrophies; multisystem atrophy; multisystemic atrophy
Parent terms: is a synucleinopathy; is a neurodegenerative disease; is a syndrome; is a movement disease; is a basal ganglia disease; is a Primary Dysautonomias
Child terms with annotated genes: striatal degeneration 2 (1); olivopontocerebellar atrophy (8); striatonigral degeneration (2)
Evidence codes: IEA electronic annotation

Associated genes (12):
- fas (Fas cell surface death receptor): marker via orthology, IEA based on FAS (Hsa)
- slc6a6 (solute carrier family 6 member 6): marker via orthology, IEA based on SLC6A6 (Hsa)
- LOC100485189 (trypsin): implicated via orthology, IEA based on KLK6 (Hsa)
- igf2 (insulin like growth factor 2): marker via orthology, IEA based on IGF2 (Hsa)
- LOC100485347 (trypsin): implicated via orthology, IEA based on KLK6 (Hsa)
- ambra1 (autophagy/beclin-1 regulator 1): marker via orthology, IEA based on AMBRA1 (Hsa)
- coq2 (coenzyme Q2 4-hydroxybenzoate polyprenyltransferase): implicated via orthology, IEA based on COQ2 (Hsa); IEA based on COQ2 (Sce)
- mt3 (metallothionein-like): marker via orthology, IEA based on MT3 (Hsa)
- LOC100488960 (metallothionein): marker via orthology, IEA based on MT3 (Hsa)
- slc1a1 (solute carrier family 1 (neuronal/epithelial high affinity glutamate transporter, system Xag), member 1): marker via orthology, IEA based on SLC1A1 (Hsa)
- snca (synuclein alpha): implicated via orthology, IEA based on SNCA (Hsa)
- LOC100487533 (trypsin): implicated via orthology, IEA based on KLK6 (Hsa)

Further genes annotated to more specific terms (11):
- tbp (TATA-box binding protein)
- atp2b3 (ATPase, Ca++ transporting, plasma membrane 3)
- atxn2l (ataxin 2-like)
- nup62 (nucleoporin 62kDa)
- atxn2 (ataxin 2)
- tbpl2 (TATA-box binding protein like 2)
- vac14 (Vac14 homolog)
- atxn7l1 (ataxin 7-like 1)
- atxn7 (ataxin 7)
- aptx (aprataxin)
- pde10a (phosphodiesterase 10A)
